GO term: negative regulation of cAMP/PKA signal transduction
Species: Candida tropicalis MYA-3404
Database: Gene Ontology annotations
Description: Any process that stops, prevents or reduces the frequency, rate or extent of cAMP/PKA signal transduction.
Identifier: GO:0141162
Synonyms: negative regulation of cAMP/PKA signaling
Parent terms: is a regulation of cAMP/PKA signal transduction; is a negative regulation of intracellular signal transduction
Regulates: negatively regulates cAMP/PKA signal transduction
Aspect: biological process
Evidence codes: IEA electronic annotation

Genes annotated directly (1):
- PDE1 (3',5'-cyclic-nucleotide phosphodiesterase PDE1): acts upstream of or within, IEA
